Organism: Homo sapiens
Source: Enrichr library ARCHS4 Kinases Coexp
Set type: genes whose expression correlates most with the named gene across public RNA-seq samples
Resource: http://amp.pharm.mssm.edu/archs4

Genes (299):
ZNF713, FAM228B, TMEM116, GABPB2, CCDC125, NSRP1, FBXL18, RP11-484L7.2, LRRC57, SENP7, PCDHA4, GEMIN6, DISP2, RP4-701O16.5, CEACAM22P, SLC9A4, ZNF788P, SSTR2, KPNA5, ING5, HERC2P5, SFXN2, C2CD3, ZNF37A, ATP10B,
ZNF793, OLA1P3, CTD-2521M24.4, HNRNPA1P54, SH2D3A, CCDC122, ZNF554, RASGRP3, MSANTD1, ZBTB25, TSSC2, RP11-270M14.1, CMB9-22P13.1, PARP15, SFT2D2, ZNF587, CFLAR, FRMPD1, SCAI, ZBTB8B, KLHL33, RASEF, PEX26, ZNF674, RP11-286N22.8,
ZBTB8A, MGAT4C, RNFT2, RILPL1, ZNF347, SPINK9, RAD51D, AC010886.2, PCDHGA6, SPIRE2, MDM4, SHISA9, ASB3, SPC25, CNKSR3, SLC25A16, AP4S1, NCALD, ZNF493, TRIM72, TBC1D8B, AGO3, NEK5, SGK3, NMNAT1,
ABCC9, RP11-111M22.2, ZNF8, MED28, CA5A, COL28A1, C4orf36, MPLKIP, ZNF157, HYKK, TRIM13, POLR2J3, PDE4C, NKAP, PCM1, KIR3DX1, SLC60A2, UBXN2A, KB-1980E6.2, PCSK7, CDKL5, ZNF785, SLC14A2, ZNF283, TOGARAM2,
RPAP2, AVL9, ZNF320, LYPD5, XPNPEP3, NOPCHAP1, ST3GAL2, FTO, LINC02210, TMEM192, ZNF891, PGBD4, MCF2L2, RNF115, ZKSCAN3, RP5-1000K24.2, DHODH, NPFFR1, PDE12, ZNF527, MTO1, GPR137C, C2orf81, CLN3, FAM241A,
ZNF791, RP11-307A17.2, POLR1G, HELB, KIN, ZNF665, CCNB3P1, ZNF556, EXOSC6, CHRNA7, INTU, ZFP14, ZNF383, RP11-331G2.6, CFAP69, ZNF850, CMC2, STAMBPL1, RPS6KA5, BLOC1S6, SMAD2, MYLK3, GJC1, IDO2, CHAF1B,
ZNF99, ZNF264, TRIM52, AP1M1, C2orf92, DMAC2L, KCNG4, EPB41L4A, PTGES3L, RPAIN, MIPOL1, ATP1A4, RP11-10O17.1, CICP27, NEDD4, METTL2B, AFG2A, SPATA6L, RP11-192H23.4, ZNF726, LRRC74B, ZNF445, XKR9, SLC35A3, RP11-10G12.2,
RPP14, SLC27A5, FBXL20, SCAND2P, ZNF268, SPACA6, FBXO48, HLA-DQA1, ORC4, ANKLE2, ODF2L, MGC2752, ZNF814, ZNF667, OPHN1, DLEU1, CFAP54, YIPF4, CYSLTR1, INO80C, TMEM213, ZNF562, MPV17L, RBM28, GNRHR2,
TMEM212, AC156455.2, ZNF605, FRK, CLN5, OLA1P2, ZNF26, KIAA1328, MBD5, STARD9, C5AR2, SPRYD4, P2RX5-TAX1BP3, FSIP2, SBF2, L2HGDH, HMGB1P39, ORAI2, C15orf40, KAT7, ATP6V0A2, ASTN2, TLCD2, ZNF280D, GPR82,
NOL9, HINFP, HCAR1, TTC7B, BCAS4, ZNF101, EFCAB12, CRPPA, OR7E94P, WDPCP, SLFN12L, MARVELD3, BTBD9, PKD1L2, GOSR1, TRIM41, ACOT11, ATXN3, DAPK2, ZC3H11D, CCDC30, RP11-586D19.1, GTF2IRD2, MSH5, AC073065.3,
CENPK, ACBD7, SCLY, MTRFR, NDUFV3, CYB5R5, EFCAB11, MORC4, HOOK3, CSPG4P12, ZNF774, OPA3, ADAMTSL3, CFAP97D1, GK5, CACNA1A, ZC3H8, ZNF382, RIPPLY3, CHST12, FGD5, FAM221A, ADAMTS4, SAG, TCEANC2,
WTIP, CEP43, LYRM4, KIF6, ORC6, KCNK6, RP11-124L9.2, ZNF621, RP11-153I24.5, TRIM73, HERC2P8, NRDE2, ZNF766, RDH13, ZNF70, ZNF431, USP8, TMEM182, TSLIG3C, ZNF506, ZNF37BP, SULT1B1, METTL21A, ATP9B

Set: MAPKAPK5 human kinase ARCHS4 coexpression
